microRNA set: mir-135
Organism: Sus scrofa
Source: miEAA, miRBase Family precursor

microRNAs (2):
- ssc-mir-135-1
- ssc-mir-135-2
